others
Homo sapiens, Harmonizome dataset GeneRIF Biological Term Annotations

Set type: biological term
Association: gene-biological term associations from literature-supported statements describing functions of genes
Measurement: association by literature curation

Genes (151):
BRAF, ABCB1, FECH, CTNNB1, HTR4, IFRD1, MIR155, AKT1, IFNG, SELE, TWNK, ESR2, PTGS2, THRA, MT2A, HGF, GJA3, DEFB4A, IRF1, LRRK2, PIK3CA, F5, ABCA4, MYC, PPARG,
HSP90AB1, CYP1A1, CCL27, PAX8, NRP1, ZFHX3, MYBPC3, SELL, ADAM33, AR, LMNA, HES1, FCGR3A, GRIN1, MIR145, SLC2A1, SOX2, HSPB8, GJA1, GRN, PRDM2, VEGFA, CAPN10, PINK1, HIF1A,
GAD1, EPHX2, PRKN, CDH1, CIP2A, TSHR, RUNX2, GNAS, FN1, MIR221, TERT, OXT, HP, TRO, NFKB1, PLA2G10, MPO, WWOX, MEN1, TNFSF13B, MGMT, BNIP3, CYP17A1, WDFY3, HLA-B,
COL1A1, CHRNA4, TIMP3, NEDD4L, SCN1B, EED, CDC37, CXCL13, PKD1, OXTR, CRHR1, NRDC, CCNB1, CYP1B1, CDC20, AZF1, ESR1, HMOX1, COMT, CRYAB, PRKAR1A, SNCA, HLA-DRB1, GJD4, POMC,
MAP3K4, DRD4, EGFR, SEMA3A, MTHFR, KRT17, MIR222, ADIPOQ, DRD2, ARNT, KMT2D, TGFB1, CYP19A1, TCF4, PPIA, FZR1, IGFBP1, ASL, CCN4, APOE, IL6, TRPV1, FOXC1, SLC6A3, CRP,
SLC6A4, PITX2, FGF2, RARB, IL15, LEP, NOS3, CLCNKB, FCGR2A, GJA4, KRAS, TP53, ABCG2, APP, CCR5, LHX6, CFTR, NEDD4, HBB, RASSF1, PLA2G4A, COL1A2, IL18, AQP5, XRCC1,
KIT
